GO term: CST complex
Species: Xenopus laevis
Database: Gene Ontology annotations
Description: A complex formed by the association of Cdc13 (CTC1 in mammals) with Stn1 in yeast (OBFC1 in mammals) and Ten1 protein (also TEN1 in mammals) with single-stranded telomeric DNA. The CST complex plays a role in telomere protection.
Identifier: GO:1990879
Parent terms: is a nuclear telomere cap complex
Aspect: cellular component
Evidence codes: IEA electronic annotation

Genes annotated directly (2):
- stn1.S (STN1, CST complex subunit S homeolog): part of, IEA
- ten1.L (TEN1 CST complex subunit L homeolog): part of, IEA
